vulC
Caenorhabditis elegans, WormBase anatomy annotations

adult vulval toroid cell, C, formed by fusion of precursors of lineage names P5.ppal, P5.ppar, P7.papl and P7.papr.

Identifier: WBbt:0006765
Parent terms: is a vulval cell; is a syncytium
Child terms with annotated genes: P5.ppal nucleus (1)

Genes expressed here (74):
- pop-1 (Protein pop-1): WBPaper00002998
- magu-4 (PDZ domain-containing protein): WBPaper00002318
- dre-1 (F-box domain-containing protein;F-box protein dre-1): WBPaper00029151
- daf-12 (Nuclear hormone receptor HR3;Nuclear hormone receptor family member daf-12): WBPaper00004181
- daf-3 (Smad protein daf-3): uncertain, WBPaper00002915
- plx-1 (Sema domain-containing protein): WBPaper00005257; WBPaper00025151; WBPaper00025240
- sqv-1 (UDP-glucuronate decarboxylase): WBPaper00005540
- mig-2 (Ras-related C3 botulinum toxin substrate 1;Signal recognition particle protein): WBPaper00002878
- nid-1 (Nidogen): WBPaper00004414
- gpb-1 (Guanine nucleotide-binding protein subunit beta-1;WD_REPEATS_REGION domain-containing protein): WBPaper00002525
- grd-12 (Ground-like domain-containing protein): WBPaper00028754 | enriched, WBPaper00065841
- cog-1 (Homeobox domain-containing protein): WBPaper00005610 | enriched, WBPaper00065841
- vab-23 (C4H2-type domain-containing protein): WBPaper00040292 | enriched, WBPaper00065841
- lin-11 (Protein lin-11): WBPaper00004906; WBPaper00005954; WBPaper00032452
- lin-12 (lin-12/Notch intracellular domain): WBPaper00002277 | enriched, WBPaper00065841
- sqv-4 (UDP-glucose 6-dehydrogenase): WBPaper00005541
- baz-2 (Bromodomain adjacent to zinc finger domain protein 2): WBPaper00003499; WBPaper00003997
- lin-25 (Protein lin-25): WBPaper00003330
- let-413 (PDZ domain-containing protein;Protein Scribble homolog let-413): WBPaper00004214
- egl-18 (Putative transcription factor egl-18): WBPaper00005609; WBPaper00006429
- sma-1 (Spectrin beta chain): WBPaper00065564 | enriched, WBPaper00065841
- rcan-1 (Calcipressin-like protein): WBPaper00005829
- lpr-3 (Lipocalin domain-containing protein): WBPaper00060377 | enriched, WBPaper00065841
- itr-1 (Inositol 1,4,5-trisphosphate receptor itr-1): WBPaper00003693 | enriched, WBPaper00065841
- ubq-2 (Ubiquitin): uncertain, WBPaper00002284
- unc-53 (Adapter protein unc-53;Calponin-homology (CH) domain-containing protein): WBPaper00005353; WBPaper00032452
- best-13 (Bestrophin homolog 13): WBPaper00046933
- pry-1 (Axin-like protein pry-1): uncertain, WBPaper00005278
- dpy-31 (Zinc metalloproteinase dpy-31): WBPaper00024637 | enriched, WBPaper00065841
- nas-37 (Zinc metalloproteinase nas-37): WBPaper00024579
- alx-1 (Apoptosis-linked gene 2-interacting protein X 1): WBPaper00026869
- evl-20 (ADP-ribosylation factor-like protein 2): WBPaper00005256
- unc-73 (CRAL-TRIO domain-containing protein;DH domain-containing protein;Rho guanine nucleotide exchange factor 26;Triple functional domain protein): WBPaper00003027
- vab-10 (Calponin-homology (CH) domain-containing protein;GAR domain-containing protein;Microtubule-actin cross-linking factor 1;Nesprin-1;Spectrin beta chain): WBPaper00065564
- gsa-1 (Guanine nucleotide-binding protein G(s) subunit alpha): uncertain, WBPaper00002864
- src-1 (Tyrosine protein-kinase src-1): WBPaper00005681
- unc-70 (Spectrin beta chain): WBPaper00065564
- ins-7 (Insulin-like peptide 7;putative insulin-like peptide beta-type 4): WBPaper00004623
- pepm-1 (Aminopeptidase N-like N-terminal domain-containing protein): WBPaper00005281; WBPaper00013312; WBPaper00032452; 1 more
- bath-38 (BTB and MATH domain-containing protein 38): uncertain, WBPaper00005281
- grl-15 (Ground-like domain-containing protein): WBPaper00028754
- sur-2 (Mediator of RNA polymerase II transcription subunit 23): WBPaper00002286
- ceh-2 (Homeobox protein ceh-2): WBPaper00013312; WBPaper00046933
- lin-29 (C2H2-type domain-containing protein;Zinc finger transcription factor lin-29): uncertain, WBPaper00002521
- eor-2 (EOR-2): WBPaper00005344
- egl-17 (uncharacterized protein): WBPaper00005841; WBPaper00005842; WBPaper00013312; 1 more | enriched, WBPaper00065841
- mab-20 (Semaphorin-2A): WBPaper00003939
- cdf-1 (Cation diffusion facilitator family protein 1;Zinc transporter 1): WBPaper00005255
- mrp-1 (ABC-type glutathione-S-conjugate transporter): WBPaper00002619; WBPaper00026626
- nhx-5 (Sodium/hydrogen exchanger): WBPaper00005421
- csk-1 (Serine-threonine/tyrosine-protein kinase catalytic domain-containing protein;Tyrosine-protein kinase csk-1): WBPaper00005681
- par-3 (PDZ domain-containing protein;Partitioning defective protein 3): WBPaper00024262
- mup-4 (Transmembrane matrix receptor MUP-4): WBPaper00060366 | enriched, WBPaper00065841
- let-60 (Ras protein let-60): WBPaper00003049
- dab-1 (PID domain-containing protein): WBPaper00006219
- noah-1 (uncharacterized protein): WBPaper00060377 | enriched, WBPaper00065841
- sqv-7 (UDP-sugar transporter sqv-7): WBPaper00005540
- rfl-1 (NEDD8-activating enzyme E1 catalytic subunit): WBPaper00033469
- cdh-3 (Cadherin-3): WBPaper00002636; WBPaper00005842; WBPaper00013312; 2 more | enriched, WBPaper00065841
- btbd-10 (BTB domain-containing protein): uncertain, WBPaper00005281
- vang-1 (Vang-like protein): WBPaper00032129
- eff-1 (Protein kinase domain-containing protein): WBPaper00040292
- eor-1 (C2H2-type domain-containing protein;Zinc finger protein): WBPaper00005344
- sax-7 (Fibronectin type-III domain-containing protein;Neuroglian)
- lin-36 (Protein lin-36): WBPaper00003632
- smp-1 (Sema domain-containing protein;Semaphorin-1A): WBPaper00025240
- nhr-67 (Nuclear hormone receptor family member nhr-67): WBPaper00029327
- puf-8 (PUM-HD domain-containing protein): WBPaper00028346
- ins-4 (putative insulin-like peptide beta-type 1): WBPaper00004623
- sel-8 (Protein lag-3): uncertain, WBPaper00004207
- sca-1 (Calcium-transporting ATPase): WBPaper00004551
- sel-2 (Putative neurobeachin homolog): WBPaper00028987 | uncertain, WBPaper00005281
- B0034.1 (Glycine rich superfamily member): WBPaper00005281 | enriched, WBPaper00065841
- spc-1 (Spectrin alpha chain): WBPaper00065564

Genes expressed here: WBPaper00005281 (4):
W05B10.4, R12E2.7, perm-5, cht-3

Genes expressed here: enriched, WBPaper00065841 (559):
aagr-4 abce-1 abch-1 abcx-1 abu-12 abu-13 AC3.5 acn-1 acp-6 acs-3 adt-2 adt-3 afd-1 agmo-1 amdh-1 anr-37 atf-2 atf-8 B0222.5 B0284.5 B0361.9 B0393.5 B0403.5 B0410.3 bed-3
best-1 best-14 best-15 best-17 best-24 blmp-1 bop-1 brp-1 btbz-2 bus-10 bus-24 byn-1 C01A2.2 C01B10.11 C01C10.2 C02F5.14 C04F12.16 C04G2.10 C04G2.14 C05D9.4 C06B8.7 C06E7.4 C06G1.1 C07E3.10 C08G9.2
C09F5.1 C10A4.9 C11E4.7 C11H1.5 C11H1.9 C14A4.7 C14B9.3 C15F1.2 C16B8.2 C16B8.3 C17E4.11 C18D11.1 C18D11.6 C23H4.8 C24H12.4 C26B9.3 C27A7.5 C29F9.6 C30F12.5 C30G12.4 C34C12.6 C35A11.2 C36A4.14 C36B7.4 C36B7.5
C37C3.17 C39B5.2 C39E9.7 C39E9.8 C49G7.14 C49H3.16 C50B6.9 C50F4.8 C52G5.2 C53H9.2 C54E10.11 cdh-9 cdl-1 ceh-30 ceh-43 ceh-6 cest-17 cest-24 che-14 ckb-3 cki-1 clec-1 cnc-1 cnc-10 cnc-8
col-105 col-109 col-111 col-113 col-118 col-125 col-13 col-14 col-150 col-154 col-155 col-166 col-173 col-174 col-177 col-186 col-3 col-33 col-34 col-48 col-61 col-68 col-69 col-89 col-97
cpg-22 cpg-23 cpn-2 crim-1 cut-4 cuti-1 cutl-17 cutl-20 cutl-21 cutl-24 cutl-28 cutl-29 cutl-4 cutl-8 cutl-9 cyp-13A2 cyp-42A1 cysl-3 D2023.1 D2030.12 daf-6 dao-5 dbd-14 dbd-15 dbd-17
dbd-19 dbd-5 dbd-7 dbd-8 dbd-9 dcar-1 dex-1 dgn-1 dhs-16 dhs-5 dkc-1 dohh-1 dpy-13 dpy-6 drr-2 duxl-1 dyf-4 E04F6.8 eat-20 eef-1A.1 eef-2 efl-3 egl-20 egl-43 egl-5
eif-6 elf-1 epic-1 epic-2 epic-3 eri-7 exc-6 F01D5.6 F07E5.5 F10D11.6 F13B6.1 F13D11.4 F13D12.3 F14B8.5 F14B8.6 F14F7.5 F14F7.7 F14F9.8 F15D4.5 F17H10.2 F18E9.4 F19B10.10 F19G12.10 F19G12.9 F21A3.3
F21G4.1 F23C8.7 F26E4.7 F28H7.8 F32D8.7 F33A8.7 F33D11.16 F33D4.6 F35C11.6 F35D2.3 F36H1.11 F37C4.6 F39D8.3 F41C3.11 F43C1.5 F43G6.4 F44A2.3 F44E2.4 F44F4.3 F45D3.4 F45E4.5 F46C3.6 F46G11.2 F47B10.5 F47E1.2
F49E2.2 F53A9.6 F53A9.7 F53A9.8 F53B3.5 F53B3.6 F53C3.8 F53F4.11 F53H4.3 F54D1.6 F55B11.4 F55H12.4 F56B3.2 F56C9.8 F56D3.1 F57F5.3 F57G12.2 F58B3.4 F58D5.2 F58E6.13 F59B2.8 F59E11.6 F59E11.7 F59F5.7 fasn-1
fbn-1 fbxa-11 fbxa-115 fbxb-101 fbxc-39 fbxc-40 fbxc-6 fib-1 fkb-4 fshr-1 gad-2 garr-1 gei-14 gfm-1 gip-2 gldi-1 gly-6 gpa-17 gpn-1 gpx-5 grd-16 grdn-1 grh-1 grl-12 grl-18
grl-4 grwd-1 gtnt-1 H03E18.1 H06I04.3 H09G03.1 H10E21.4 H13N06.2 H16D19.5 haly-1 ham-1 herd-1 hhat-1 hil-7 hlh-2 hpo-36 idpp-5 ifa-1 ifb-1 igcm-1 igcm-3 inx-12 inx-13 ipla-5 irk-2
irld-6 jud-4 K02E10.6 K02E7.5 K02E7.6 K02G10.15 K03H9.3 K06B9.6 K07A1.13 K08C7.4 K09E9.7 K09H9.5 K09H9.8 K11G9.5 K12G11.6 kars-1 klf-3 klp-19 lars-1 lec-6 lec-8 lelo-4 let-4 let-653 let-805
lgc-21 lgc-27 lin-26 lin-42 lin-44 lin-46 linc-19 lipl-6 lips-3 lips-7 lips-9 lon-1 lon-8 lpd-6 lpd-7 lpr-1 lpr-4 lpr-5 lpr-6 lrp-1 ltd-1 M03E7.2 M03F4.6 mab-7 mam-5
mam-8 mars-1 mboa-1 mcm-6 mlc-7 mlt-8 mlt-9 mltn-13 mnm-2 moc-5 mom-2 mua-3 mua-6 mut-14 nap-1 nas-13 nas-30 nas-7 ngp-1 nhr-25 nlp-27 nlp-28 nlp-29 nlp-34 nmgp-1
noah-2 nog-1 nol-53 nol-56 nol-58 npp-3 nspg-1 nst-1 nsy-4 nucl-1 oac-29 oac-46 pah-1 pals-26 pana-1 paqr-3 pat-12 pept-2 pept-3 pgp-5 phlp-2 pno-1 ppm-1.G pqn-35 pqn-37
prg-1 prmt-1 ptr-1 ptr-10 ptr-11 ptr-14 ptr-15 ptr-16 ptr-17 ptr-18 ptr-2 ptr-23 ptr-3 ptr-4 ptr-6 ptr-8 puf-12 pugs-11 pugs-4 qua-1 R02E4.3 R03H10.2 R03H10.6 R05G9R.1 R07E5.4
R08A2.5 R102.11 R10E11.9 R11H6.4 ram-5 rbd-1 rhy-1 rig-4 rpl-11.2 rpl-15 rpl-17 rpl-18A rpl-23A.2 rpl-28 rpl-4 rpl-5 rpl-6 rpl-7A rps-2 rps-6 rps-7 rrp-1 rrsr-1 scav-2 sem-2
set-10 set-19 set-20 skpo-3 slc-17.9 spd-5 spi-1 spig-16 spig-17 spin-1 spp-13 sptf-2 sqd-1 sqt-3 srlf-1 sru-27 ssb-1 sta-2 sth-1 sto-1 suro-1 T01D3.3 T02G6.10 T06D8.10 T06E6.1
T06G6.4 T08B1.4 T09B4.8 T12G3.4 T13C2.2 T14A8.2 T16G1.2 T17H7.7 T19A5.3 T19B10.2 T25G12.11 T25G12.3 tag-151 tba-4 ten-1 trm-1 tsp-17 ttr-20 twk-1 twk-22 twk-47 txdc-12.1 tyr-6 ugt-31 uroc-1
utp-20 vab-2 vig-1 W02F12.8 W03F9.11 W04A8.4 W04C9.4 W06A11.1 W09G12.10 wrt-6 Y105C5A.14 Y105C5A.8 Y105E8A.13 Y106G6E.1 Y106G6E.3 Y15E3A.4 Y17D7C.6 Y18H1A.9 Y22D7AL.6 Y23H5A.8 Y32G9B.1 Y36E3A.2 Y37A1A.3 Y38H6A.5 Y38H6C.16
Y43B11AR.3 Y43C5A.3 Y45F10D.14 Y46G5A.29 Y46G5A.7 Y46H3A.4 Y47D7A.11 Y48A6B.3 Y48G1BM.6 Y48G8AL.12 Y48G8AL.16 Y4C6B.2 Y53F4B.27 Y54F10AM.6 Y55B1BL.1 Y57G11C.31 Y58A7A.2 Y59E9AL.4 Y64G10A.7 Y71G12B.25 Y73B6BL.44 Y79H2A.2 Y7A9A.79 ZC204.14 ZC513.2
zipt-2.2 ZK154.1 ZK353.2 ZK662.6 ZK795.6 ZK84.1 ZK899.2 ZK930.2 zmp-2

Further genes annotated to more specific terms (1):
nhr-57
